Set: Regulation of Metaphase/Anaphase Transition of Cell Cycle (GO:1902099)
Species: Homo sapiens
Database: Enrichr library GO Biological Process 2026
Set type: genes annotated to a Gene Ontology biological process
Resource: http://www.geneontology.org/

Genes (33):
- SMARCC2 (SWI/SNF related BAF chromatin remodeling complex subunit C2)
- SMARCD3 (SWI/SNF related BAF chromatin remodeling complex subunit D3)
- ARID1B (AT-rich interaction domain 1B)
- CDC6 (cell division cycle 6)
- DPF2 (double PHD fingers 2)
- NEK6 (NIMA related kinase 6)
- PBRM1 (polybromo 1)
- RIOK2 (RIO kinase 2)
- ACTL6A (actin like 6A)
- PHF10 (PHD finger protein 10)
- PLK1 (polo like kinase 1)
- MAP3K20 (mitogen-activated protein kinase kinase kinase 20)
- SMARCC1 (SWI/SNF related BAF chromatin remodeling complex subunit C1)
- BCL7C (BAF chromatin remodeling complex subunit BCL7C)
- ACTB (actin beta)
- SMARCA2 (SWI/SNF related BAF chromatin remodeling complex subunit ATPase 2)
- SMARCD2 (SWI/SNF related BAF chromatin remodeling complex subunit D2)
- ARID1A (AT-rich interaction domain 1A)
- UBE2C (ubiquitin conjugating enzyme E2 C)
- ACTL6B (actin like 6B)
- BCL7B (BAF chromatin remodeling complex subunit BCL7B)
- DPF1 (double PHD fingers 1)
- SMARCD1 (SWI/SNF related BAF chromatin remodeling complex subunit D1)
- HECW2 (HECT, C2 and WW domain containing E3 ubiquitin protein ligase 2)
- SMARCE1 (SWI/SNF related BAF chromatin remodeling complex subunit E1)
- CDC23 (cell division cycle 23)
- ARID2 (AT-rich interaction domain 2)
- BCL7A (BAF chromatin remodeling complex subunit BCL7A)
- DPF3 (double PHD fingers 3)
- SMARCA4 (SWI/SNF related BAF chromatin remodeling complex subunit ATPase 4)
- CENPE (centromere protein E)
- BRD7 (bromodomain containing 7)
- SMARCB1 (SWI/SNF related BAF chromatin remodeling complex subunit B1)
